bullous skin disease
Homo sapiens, Harmonizome dataset GWASdb SNP-Disease Associations

An autoimmune disease of skin and connective tissue that is characterized by blisters filled with a watery fluid, located_in skin. The disease is associated with the amount of gluten ingested. (Human Disease Ontology, DOID_8502)

Link: http://jjwanglab.org/gwasdb/gwasdb2/gwasdb2/go_trait/DOID:8502
Set type: disease
Association: gene-disease associations by manual GWAS curation
Measurement: genetic association by data aggregation from genome-wide association and other genetic association studies

Genes (14):
- BTNL2 (butyrophilin like 2)
- MICB (MHC class I polypeptide-related sequence B)
- NOTCH4 (notch receptor 4)
- HCG26 (HLA complex group 26)
- WHR1 (winged helix repair factor 1)
- HCG23 (HLA complex group 23)
- TNXB (tenascin XB)
- ATF6B (activating transcription factor 6 beta)
- MSH5 (mutS homolog 5)
- HSPA1L (heat shock protein family A (Hsp70) member 1 like)
- SLC44A4 (solute carrier family 44 member 4)
- ST18 (ST18 C2H2C-type zinc finger transcription factor)
- CDSN (corneodesmosin)
- TAP2 (transporter 2, ATP binding cassette subfamily B member)
